GO term: inositol-1-diphosphate-2,3,4,5,6-pentakisphosphate diphosphatase activity
Species: Candidozyma auris
Database: Gene Ontology annotations
Description: Catalysis of the reaction: 1-diphospho-1D-myo-inositol 2,3,4,5,6-pentakisphosphate + H2O = 1D-myo-inositol 1,2,3,4,5,6-hexakisphosphate + phosphate + 2 H+.
Identifier: GO:0052843
Synonyms: inositol 1-diphosphate 2,3,4,5,6-pentakisphosphate 1-diphosphatase activity; inositol 1-pyrophosphate 2,3,4,5,6-pentakisphosphate 1-pyrophosphatase activity
Parent terms: is a inositol diphosphate pentakisphosphate diphosphatase activity
Aspect: molecular function
Evidence codes: IEA electronic annotation

Genes annotated directly (1):
- B9J08_002070: enables, IEA
